response to magnesium ion
Dictyostelium discoideum, Gene Ontology annotations

Any process that results in a change in state or activity of a cell or an organism (in terms of movement, secretion, enzyme production, gene expression, etc.) as a result of a magnesium ion stimulus.

Identifier: GO:0032026
Parent terms: is a response to metal ion
Aspect: biological process
Evidence codes: IMP mutant phenotype

Genes annotated directly (1):
- DDB_G0279183 (P-type ATPase): acts upstream of or within, IMP PMID:21040356
